GO term: negative regulation of synaptic plasticity
Species: Mus musculus
Database: Gene Ontology annotations
Description: A process that decreases synaptic plasticity, the ability of synapses to change as circumstances require. They may alter function, such as increasing or decreasing their sensitivity, or they may increase or decrease in actual numbers.
Identifier: GO:0031914
Synonyms: down regulation of synaptic plasticity; down-regulation of synaptic plasticity; downregulation of synaptic plasticity
Parent terms: is a regulation of synaptic plasticity
Aspect: biological process
Evidence codes: IEA electronic annotation; IGI genetic interaction; IMP mutant phenotype; ISO sequence orthology

Genes annotated directly (7):
- Cdk5 (cyclin dependent kinase 5): acts upstream of or within, IMP PMID:17529984
- Grid1 (glutamate receptor, ionotropic, delta 1): involved in, IEA; ISO
- Nr3c1 (nuclear receptor subfamily 3, group C, member 1): involved in, ISO
- Rgs14 (regulator of G-protein signaling 14): involved in, IMP PMID:20837545
- Rin1 (Ras and Rab interactor 1): acts upstream of or within, IMP (occurs in amygdala) PMID:12574403
- Unc13b (unc-13 homolog B): involved in, IGI with Unc13c (occurs in calyx of Held) PMID:23658173
- Unc13c (unc-13 homolog C): involved in, IGI with Unc13b (occurs in calyx of Held) PMID:23658173
